Organism: Homo sapiens
Source: Enrichr library PFOCR Pathways 2023
Set type: genes read from a pathway figure of a published paper
Resource: https://pfocr.wikipathways.org/

Genes (53):
MAX, MGA, MYC, FBXW7, H2AC16, FOXP2, ATM, CREBBP, MAGI1, MAML3, KDM6B, MAGI2, UHRF1, MYCBP, MAP2K2, ARID4B, BRCA1, TP53, FGF16, PIK3CA, INSRR, BRD1, HRAS, NOTCH1, IL17RD,
PRKDC, SETD2, H1-4, JMJD1C, ATRX, MORF4L1, KAT6A, BCOR, MYB, KANSL1, MYBL1, PTEN, FGFR4, DTX4, MYCN, SMARCA2, H2AC8, ARID1A, EP300, TLK1, SRCAP, BCORL1, SMARCE1, CNTN6, KDM6A,
NSD1, NFIB, SMC1A

Gene set: PMC3708595 F4
Study: PMC3708595
